microRNA set: Ddx19b
Species: Mus musculus
Database: miEAA, miRTarBase mature

microRNAs (25):
- mmu-miR-103-3p
- mmu-miR-107-3p
- mmu-miR-10a-5p
- mmu-miR-10b-5p
- mmu-miR-125b-5p
- mmu-miR-15a-5p
- mmu-miR-15b-5p
- mmu-miR-16-5p
- mmu-miR-1906
- mmu-miR-1907
- mmu-miR-195a-5p
- mmu-miR-290a-5p
- mmu-miR-292a-5p
- mmu-miR-3068-5p
- mmu-miR-3089-5p
- mmu-miR-322-5p
- mmu-miR-339-5p
- mmu-miR-344-3p
- mmu-miR-344c-3p
- mmu-miR-432
- mmu-miR-451a
- mmu-miR-470-5p
- mmu-miR-497a-5p
- mmu-miR-687
- mmu-miR-742-3p
